Relations of Homo sapiens MEP1B in curated interaction databases, through Pathway Commons

MEP1B interacts with AIG1 (IntAct) [PMID 27180358]; ALK (IntAct/BioGRID) [PMID 14968112]; APOC3 (IntAct) [PMID 27180358]; APP (IntAct) [PMID 21646356]; AQP7 (IntAct) [PMID 27180358]; ARL14 (IntAct) [PMID 27180358]; ATP5MC3 (IntAct) [PMID 27180358]; C11orf24 (IntAct) [PMID 27180358]; C8orf44 (IntAct) [PMID 27180358]; CCDC167 (IntAct) [PMID 27180358]; CCK (HPRD) [PMID 11278902]; CHPT1 (IntAct) [PMID 27180358]; CPNE3 (IntAct) [PMID 27180358]; CYSTM1 (IntAct) [PMID 27180358]; FAM3B (IntAct) [PMID 27180358]; FN1 (BioGRID/HPRD) [PMID 8063866]; GAST (BioGRID/HPRD) [PMID 11278902]; GCG (HPRD) [PMID 11278902]; GRP (HPRD) [PMID 11278902]; HLA-A (IntAct) [PMID 27180358]; HLA-DMA (IntAct) [PMID 27180358]; IFITM1 (IntAct) [PMID 27180358]; IL32 (IntAct) [PMID 27180358]; LEPROT (IntAct) [PMID 27180358]; MEP1A (HPRD) [PMID 8760356].
MEP1B interacts with MMP9 (IntAct) [PMID 23123160]; NKG7 (IntAct) [PMID 27180358]; NPM1 (IntAct) [PMID 14968112]; NPY (HPRD) [PMID 11278902]; OS9 (HPRD) [PMID 12093806]; PDZK1IP1 (IntAct) [PMID 27180358]; PRAP1 (IntAct) [PMID 27180358]; PRKACA (HPRD) [PMID 8939981]; PRKCD (HPRD) [PMID 12941954]; PYY (BioGRID/HPRD) [PMID 11278902]; REEP5 (IntAct) [PMID 27180358]; RNASEK (IntAct) [PMID 27180358]; RTN4 (IntAct) [PMID 27180358]; SCT (HPRD) [PMID 11278902]; SELENOK (IntAct) [PMID 27180358]; SFT2D2 (IntAct) [PMID 27180358]; SLC35A3 (IntAct) [PMID 27180358]; SMIM24 (IntAct) [PMID 27180358]; SPINT2 (IntAct) [PMID 27180358]; SSR3 (IntAct) [PMID 27180358]; TM4SF20 (IntAct) [PMID 27180358]; TM4SF4 (IntAct) [PMID 27180358]; TM4SF5 (IntAct) [PMID 27180358]; TMEM11 (IntAct) [PMID 27180358]; TMEM256 (IntAct) [PMID 27180358].
MEP1B interacts with TSPAN8 (IntAct/BioGRID) [PMID 27180358]; UTY (IntAct) [PMID 27180358]; VKORC1 (IntAct) [PMID 27180358].
MEP1B is in a complex with MEP1A (CORUM) [PMID 8262185].